GO term: myosin VI binding
Species: Sus scrofa
Database: Gene Ontology annotations
Description: Binding to a class VI myosin. The myosin VI heavy chain has a single IQ motif in the neck and a tail region with a coiled coil domain followed by a unique globular domain, a unique insertion that enables myosin VI to move towards the pointed or minus end of actin filaments.
Identifier: GO:0070853
Parent terms: is a myosin binding
Child terms with annotated genes: myosin VI light chain binding (1)
Aspect: molecular function
Evidence codes: IEA electronic annotation

Genes annotated directly (1):
- LMTK2 (lemur tyrosine kinase 2): enables, IEA

Further genes annotated to more specific terms (1):
- IQGAP3 (IQ motif containing GTPase activating protein 3)
